# GO0017124 sh3 domain binding

Organism: Homo sapiens
Source: miEAA, miRWalk GO mature

microRNAs (123):
hsa-let-7a-5p, hsa-let-7b-5p, hsa-let-7c-5p, hsa-let-7d-5p, hsa-let-7e-5p, hsa-let-7f-5p, hsa-miR-1-3p, hsa-miR-100-5p, hsa-miR-101-3p, hsa-miR-103a-3p, hsa-miR-106a-5p, hsa-miR-106b-5p, hsa-miR-10a-5p, hsa-miR-122-5p, hsa-miR-1224-5p, hsa-miR-1226-3p, hsa-miR-1237-3p, hsa-miR-124-3p, hsa-miR-125a-5p, hsa-miR-125b-5p, hsa-miR-126-3p, hsa-miR-126-5p, hsa-miR-128-3p, hsa-miR-1301-3p, hsa-miR-1307-3p,
hsa-miR-130b-3p, hsa-miR-132-3p, hsa-miR-141-3p, hsa-miR-142-3p, hsa-miR-145-5p, hsa-miR-148b-3p, hsa-miR-149-5p, hsa-miR-151a-3p, hsa-miR-155-5p, hsa-miR-15a-5p, hsa-miR-15b-5p, hsa-miR-16-5p, hsa-miR-17-5p, hsa-miR-181a-5p, hsa-miR-182-5p, hsa-miR-183-5p, hsa-miR-184, hsa-miR-186-5p, hsa-miR-18a-3p, hsa-miR-18a-5p, hsa-miR-191-5p, hsa-miR-1914-5p, hsa-miR-192-5p, hsa-miR-193b-3p, hsa-miR-194-5p,
hsa-miR-195-5p, hsa-miR-196a-5p, hsa-miR-197-3p, hsa-miR-19b-3p, hsa-miR-200a-3p, hsa-miR-200b-3p, hsa-miR-200c-3p, hsa-miR-203a-3p, hsa-miR-205-5p, hsa-miR-206, hsa-miR-20a-5p, hsa-miR-21-5p, hsa-miR-214-3p, hsa-miR-215-5p, hsa-miR-221-3p, hsa-miR-222-3p, hsa-miR-23a-3p, hsa-miR-23b-3p, hsa-miR-25-3p, hsa-miR-26a-5p, hsa-miR-26b-5p, hsa-miR-27b-3p, hsa-miR-28-5p, hsa-miR-296-3p, hsa-miR-29a-3p,
hsa-miR-29b-3p, hsa-miR-29c-3p, hsa-miR-30a-5p, hsa-miR-30b-5p, hsa-miR-30c-5p, hsa-miR-31-5p, hsa-miR-32-5p, hsa-miR-320a-3p, hsa-miR-324-3p, hsa-miR-326, hsa-miR-330-5p, hsa-miR-331-3p, hsa-miR-331-5p, hsa-miR-335-5p, hsa-miR-339-5p, hsa-miR-342-3p, hsa-miR-345-5p, hsa-miR-346, hsa-miR-34a-5p, hsa-miR-34c-5p, hsa-miR-3615, hsa-miR-373-3p, hsa-miR-374a-5p, hsa-miR-375-3p, hsa-miR-423-3p,
hsa-miR-423-5p, hsa-miR-425-5p, hsa-miR-429, hsa-miR-455-3p, hsa-miR-484, hsa-miR-542-3p, hsa-miR-610, hsa-miR-615-3p, hsa-miR-625-5p, hsa-miR-652-3p, hsa-miR-671-5p, hsa-miR-7-5p, hsa-miR-744-5p, hsa-miR-760, hsa-miR-877-3p, hsa-miR-92a-3p, hsa-miR-92b-3p, hsa-miR-93-3p, hsa-miR-93-5p, hsa-miR-939-5p, hsa-miR-96-5p, hsa-miR-98-5p, hsa-miR-99a-5p
